Organism: Homo sapiens
Source: MSigDB 2026.2.Hs, Human Phenotype Ontology

Members (503):
CARS1, OCRL, FOXC1, TUBGCP4, FZD4, KERA, TCTN3, COX7B, RAB3GAP1, SLC24A5, CHUK, GDF3, BCL11A, FANCI, PRSS56, OTX2, DOCK7, FANCA, ALDH1A2, BTRC, RFC2, AASS, RRAGC, FBXW4, ZNF699,
PAX6, CRPPA, TXNDC15, RIPK4, MED25, PITX3, POLR1B, SMCHD1, MBTPS2, LDHD, DKC1, WT1, GJA8, CTDP1, DONSON, TKFC, FREM1, SHH, C12orf57, SMC5, VSX1, TFAP2A, SIX3, STAG2, PDE6D,
GABBR1, DAG1, PHYH, GPRASP2, SLC45A2, RAX, PHOX2A, KDM2B, GMPPB, POLR3A, ERCC2, NUAK2, CASK, TONSL, INTU, ERCC8, GP1BB, NR4A2, RERE, ERCC4, DLX5, KCNK4, SPECC1L, AARS1, IKBKG,
FOXC2, B4GAT1, FGFRL1, PIK3R1, MITF, FGFR1, TMEM127, ACTB, HS2ST1, FDFT1, PDGFRB, CC2D2A, VPS35L, TMTC3, SNAP29, SNF8, KNSTRN, RNU4-2, ARHGAP31, FKBP6, NDE1, ABCB6, HMX1, REST, MIR184,
TBX4, FANCM, ERCC3, MT-CYB, LETM1, B9D1, ERCC1, EIF4H, NCF1, ARNT2, COL4A1, GNPAT, PORCN, ROBO1, SPOP, SMAD4, DLL4, KDM6A, CEP57, FREM2, CDON, CPAMD8, WNT10B, RNF113A, TRIT1,
ABCA4, VHL, BEST1, MAFB, FANCE, SDHA, SMOC1, BRCA1, TMEM67, IFT74, RAD51, TCTN2, LMX1B, FANCB, RPGRIP1, KIF14, UFD1, PIGN, LRP2, TBL1XR1, ELN, AP2M1, PCYT1A, LARGE1, FAAP100,
TOMM7, NR2F1, RXYLT1, DDHD2, CHASERR, ITGAV, SOX3, RHOA, GTF2E2, TCOF1, SPOUT1, UBE2T, STIM1, RTTN, NF1, NR6A1, SCN1A, PLK4, HHAT, TOGARAM1, RECQL4, RMRP, ANKRD11, ZRSR2, TMEM98,
SETD2, POU6F2, ELP4, DIS3L2, DNA2, RB1, KMT2D, NAV3, PRPS1, ZEB2, CHN1, TCTN1, RREB1, DOCK6, ACTG1, CDC42BPB, CTR9, TBC1D32, KRAS, COMT, EBP, NOTCH1, CRB1, PALB2, GON4L,
FANCC, BUD23, HCCS, JKAMP, MARK2, BUB3, PEX7, CRYAA, POU1F1, CLIP2, SEMA3E, SLC2A1, HRAS, PAN2, SMG9, RBP4, RNF135, VSX2, NDUFB11, BUB1B, PIK3CA, GLYCTK, HNRNPU, HSPG2, KIF7,
PTPN23, CHD2, HDAC6, POMGNT1, CEP290, PLXNA1, NDP, NRAS, TMEM216, CACNA1C, FZD5, ARSL, TBCE, YME1L1, COL18A1, KIF15, POMT1, GTF2H5, METTL27, TARS1, WDR11, EIF4A2, XRCC2, SCN8A, MAF,
BDNF, PROKR2, PITX2, CPLX1, NAA10, POMK, VAX1, GTF2IRD1, HYLS1, GRIP1, FOXL2, PROM1, XYLT2, MDH2, POGZ, COL25A1, COX14, SMO, SALL4, WDR73, SLC25A24, CTNNB1, COL2A1, FDXR, ALX3,
ESCO2, B9D2, ADAMTSL1, KIF1B, WDR37, SOX2, MACF1, TUBB, CHD6, LTBP2, ALX1, RFWD3, MAU2, VAC14, GLI2, RBBP8, SLC6A1, ZIC1, RBSN, ZSWIM6, IGF1R, MAX, NUP188, GJA5, GTF2IRD2,
LRP5, MPLKIP, FANCL, NEXMIF, FIG4, DACT1, MED16, B3GALNT2, FBN1, TBC1D20, ZNF408, SLX4, PQBP1, SLC25A11, RSPO2, PRIM1, GJA1, LHX4, BUB1, JARID2, FH, CENPF, RAD51C, RAB18, DHCR7,
ADAMTS10, SLC6A11, VPS13B, SF3B2, MYRF, JAM3, TENM3, SYNGAP1, TBX15, MAD2L2, PRPH2, CHD7, SDHC, PPP1CB, MFRP, LIMK1, TUBA8, SDHD, KIF21A, PTF1A, CEP120, GTF2I, FBXW11, ALX4, POMGNT2,
ASPH, TBL2, SDHB, FANCD2, DNMT3A, ZFX, TMEM270, BRIP1, CEP85L, LMBRD2, DLX6, PUF60, MED12, BRCA2, GATAD2B, WNT7B, ERCC5, MPDZ, OSGEP, RFX7, TMEM231, SRD5A3, SEM1, EOGT, MED13L,
PAX2, SIX6, INPP4A, EPG5, NSD2, GPR161, FANCG, SEC24C, GRIA4, ITPR1, ALDH1A3, SNAPIN, FKTN, TRIM28, PIK3CD, ALDH6A1, TBX1, SIN3A, MEF2C, FAM111A, KIF11, STX1A, ZPR1, DNAJC30, MAP2K2,
TSPAN12, RAB3GAP2, MKS1, HMBS, PPP2R1A, ATAD3A, FOXE3, CTBP1, NHS, GLI3, ATN1, GDF6, LAMB2, MYO5A, SNX10, POLR1D, OTUD5, STRA6, WNT3, DOT1L, PIGB, PXDN, PROP1, SOX10, MAPRE2,
RET, ERCC6, LYST, TBR1, BMP4, HIRA, HMGB3, LHX3, PAX3, ARX, HESX1, SDHAF2, EXOC2, RBPJ, INTS1, PTCH1, BAZ1B, DPYD, CNGB3, RPGRIP1L, FANCF, CSPP1, REL, FOXA2, PIEZO2,
POMT2, DLST, TMEM107, FGF3, CCT3, ARVCF, ARMC9, TMEM237, YAP1, JMJD1C, SLC38A8, SALL1, CAPN15, SYCE1, EMILIN1, ATOH7, POLR1C, HPS6, PTBP1, NFIX, PHGDH, BCOR, TP63, MAB21L1, EEFSEC,
TUBGCP6, ASNS, TUBA1A, TUBB2B, ERF, NEFL, H19, MAB21L2, TUBB3, XPO1, ADAMTS17, GPC3, ELOVL4, HNRNPK, APC, PRR12, TRIP13, VPS37D, DBR1, TRIM44, MSL2, RARB, FKRP, FRAS1, SON,
WSB2, EPS15L1, NHEJ1

Set: HP_APLASIA_HYPOPLASIA_AFFECTING_THE_EYE
Aplasia/Hypoplasia affecting the eye
Exact source: HP:0008056
